Gene list: MP_INCREASED_MYOCARDIAL_FIBER_LENGTH
Species: Mus musculus
Database: MSigDB 2026.2.Mm, Mammalian Phenotype Ontology
Description: increase in the end to end extent along the long axis of a myocardial fiber or average length of myocarial fibers
Exact source: MP:0015069

Members (5):
- Lep (leptin)
- Lemd2 (LEM domain containing 2)
- Myl2 (myosin, light polypeptide 2, regulatory, cardiac, slow)
- Ttn (titin)
- Lrrc10 (leucine rich repeat containing 10)
